SOX13 (SRY-box transcription factor 13)
Homo sapiens, ChEA3 tissue library, lung

Content: genes co-expressed with the factor in samples of this tissue

Co-expressed genes (300):
NDRG2 RGL2 EPHB3 HOXC12 PPP1R1B ERBB3 VANGL2 ATP1A1 TTYH1 CREB3L4 DDR1 PALMD CDC42BPG GLYR1 OXGR1 BARX2 HOXC11 GLP1R PRR27 SOX10 OTX1 ATF6B NPY1R PRELID3BP4 AQP5
PRLR TDRD5 FOXC1 SPTSSB COL9A3 ROPN1B HOXC13 CLDN10 CLPSL1 OR7E156P CRACR2B RP11-276H19.4 VTCN1 MELTF SLC4A11 CPAMD8 IL17RE TLX1 AIF1L SERTAD4 ALDH3B2 FAM3D ROPN1 SOX8 EHF
CALML5 MCF2L MLLT6 FDCSP UBN1 GRHL1 PPP1R1A ELF5 KRTAP21-1 PBX2 CHRM3 NUMA1 SMTNL2 SLC5A1 PPL CES5AP1 COBL KRT33A PADI2 C6orf141 CD24 ELAPOR1 CASZ1 LMO4 PPM1L
IL17RC EPCAM ZNF704 KCNN4 PIK3C2B ATL2 HIP1R GABRR1 HID1 SHANK2 GABBR1 CHD3 CAMSAP3 SS18L1 SLC5A8 DSC2 PPP1R13B RXRB KIAA1671 FGD5 MANSC1 ARHGEF37 NET1 POGZ MAPK13
IL17RD PATZ1 SEMA6C DSP BNIP3P33 GDPD5 DOCK6 DTNB VIPR1 PDE9A BEND7 AZGP1P1 AP000344.4 AMOT SH2B1 PNPLA7 CASKIN2 NECTIN4 MGRN1 SLC14A1 PHB1P4 MYH14 KCNS1 OR7E140P ITGA9
PROM1 CMTR1 GNAS SLC12A2 PLEKHA7 MTMR12 ARHGEF19 PCMTD2 OBSCN SEMA3G RTN4RL1 BASP1P1 PHF2 PLEKHB1 SYT7 OR2B8 AJAP1 RASAL1 SFRP1 VSIG10L TSPOAP1 PRSS8 PLXNB1 CHRM1 RAVER2
TLE2 BAHCC1 TMEM63A PIAS3 CDK18 RBBP8NL PRR36 FBRSL1 ANKS1A BAG6 PCDH1 OBSL1 AC255361.1 GATAD2B ACTN2 PUM2 PACSIN1 ZIC4 WNK2 OR7E149P ARVCF TMEM123 RANBP10 NFIX PAN2
TRIL GIGYF1 SLC25A29 ITGA6 MNMIP1 PTPRF CHDH ZMIZ2 EFHD1 ADCY6 CILK1 MBD6 CREBBP AKAP1 ARFGEF3 RP11-666A20.3 ADGRL1 NCOA6 CEACAM1 SIK2 ESRP2 ALDH5A1 ROGDI SELENOV KCNC4
ATP6V0A4 EHMT2 NPHP4 VPS52 CD164 PYROXD2 PABPC1L2B NOTCH4 CRISPLD1 TJAP1 DTX4 HSPA12B PLEKHH3 B3GALNT1 KB-1269D1.8 ACE FOXP4 ACSS3 TET3 HDAC7 CGNL1 RERE KMT2D TRAF4 TNK2
WWP2 NBEAL2 HPS4 PODXL CLSTN1 TMPRSS5 DMAP1 KAZN ZNF664 ZPLD1 AMIGO1 ILRUN ARAP3 BMP7 DOCK9 ICOSLG PRRC2A ODAM LENG8 ATN1 MINK1 ZNF444 BICDL2 RAPGEF3 OR7E155P
ACACB BRPF3 CTNND1 GALNT13 DDX39B ADORA1 RGS12 TMEM8B LSM14B SPDEF CH507-9B2.1 PAK6 EFNA3 ESRP1 HNRNPUL2 GBA2 H6PD ADCY4 CUL9 PRX TMC4 CYB561 FAIM2 EFCC1 AHSA2P
PAIP1 GSTA3 ZMIZ1 SRRM2 PLA2G6 PDZD2 GNG7 DCAF8 TOMM20 SLC25A27 THNSL2 GRAMD2A DAB2IP INTS3 CCDC120 ATAT1 SCMH1 HNRNPA3 NHSL3 BAIAP2 PHF10 EBF4 PABPC1 AUTS2 MYO15B
